Regulator: FOXO3B (forkhead box O3B)
Species: Homo sapiens
Database: RegNetwork

Targets (382):
ABCC10, ABHD4, ABI3BP, ADAM12, ADAMTS6, AGTR1, AKNAD1, ALDOB, AMOT, ANKRD63, ANO1, AP1G2, AP3S1, AREL1, ARHGAP12, ARHGAP5, ARHGEF9, ARID4B, ARID5A, ARIH1, ATP11AUN, ATXN7L1, BCO2, BEND3, BRD3,
BSCL2, BTF3L4, BTG1, C8B, CA14, CACNA1D, CACNA1E, CALCR, CAMKK2, CAPN11, CASK, CBLL1, CCDC28A-AS1, CCS, CD2, CDH16, CDH3, CDK6, CEP120, CEP15, CEP83-DT, CHCHD7, CHN1, CIRSR, CLVS2,
CNNM3, CNOT6, CNOT6L, COL5A2, COLEC12, CPNE1, CRIP2, CRP, CSGALNACT1, CTXN3, CUL2, CUX2, CYP26C1, DAPP1, DCTN5, DDAH1, DDB1, DHX35, DIAPH3, DISC2, DLEU2, DLG1, DLL1, DNAAF6, DNAH5,
DNAJC6, DNAL1, DOCK11, DOCK3, DRG1, DYNLRB2, EEF1B2, EFNA1, EI24, EIF4EBP2, ENPP2, EPHA1, EPHA5-AS1, EPHB6, ERMN, ESCO1, ESRRG, ETV5, EXOC6, EXOSC9, FAM53C, FBXO3, FBXO9, FKBP7, FLI1,
FMO6P, FMR1-AS1, FOXP1, FOXP2, FRMD8, FSAF1, GABRA1, GADL1, GCAT, GFI1B, GFOD2, GFRA1, GLO1, GLRA1, GNAO1-AS1, GOLPH3L, GPM6A, GPR52, GRB2, GRIK3, GRM5-AS1, H2BC5, HARBI1, HBP1, HEPACAM2,
HEXIM1, HEXIM2, HIVEP2, HNRNPH3, HOXA6, HOXB1, HOXB3, HSD17B8, ID2, IFT43, IGF1R, IGF2BP3, IL1RAPL1, IL21, IMPDH2, INSC, IRF4, IRS4, IRX4, ISL1, ISYNA1, ITGA3, ITGB7, JADE2, KC6,
KCNIP2, KIAA0040, KIAA0408, KIF20A, KLF12, LARS1, LCP2, LGI1, LHFPL1, LHX8, LINC00298, LINC00299, LINC00466, LINC01102, LINC01551, LINC01619, LINC02275, LOC100128164, LOC100130899, LOC100287010, LOC100506422, LOC283856, LOX, LRRTM2, MAFF,
MAGI2-AS3, MAML2, MARCHF6, MARCHF8, MAT1A, MBD2, MCM7, MEIS1-AS3, MGMT, MID1, MIR122, MIR1258, MIR1305, MIR134, MIR137, MIR137HG, MIR1468, MIR154, MIR17, MIR17HG, MIR18A, MIR19A, MIR19B1, MIR20A, MIR30B,
MIR30C1, MIR3175, MIR323B, MIR3591, MIR3692, MIR382, MIR4268, MIR4297, MIR4687, MIR4708, MIR4768, MIR4787, MIR485, MIR548AO, MIR548H4, MIR583, MIR668, MIR9-3HG, MIR92A1, MME, MOXD2P, MRRF, MS4A14, MSL2, MXI1,
MYF5, N4BP2, NATD1, NDEL1, NEFM, NEO1, NFATC1, NFE2L2, NKX2-1, NOG, NOL4, NRG1, NSMCE4A, OMD, ONECUT2, OR4D11, OR52B2, OR52B4, OR5M1, OR5M11, OSTN, OTULINL, OTX2, PAPPA, PCAT18,
PCDH11X, PCDH11Y, PCNX1, PDE3B, PDZD7, PELI2, PET100, PFDN6, PHF12, PHLDA1, PHLPP1, PHTF2, PIK3CA, PITPNM2-AS1, PKD1L1-AS1, PLAU, POU4F3, PRDM1, PRDM2, PROX1, PRSS23, RALY, RALYL, RAPGEF3, RBP2,
REXO1, RFX3, RICTOR, RNU6-67P, RPGR, RPS26, RRAGA, RUNX1T1, RUNX2, SATB2-AS1, SCAI, SCGB3A1, SCML1, SCN3A, SCO2, SEMA3E, SEPTIN9, SESN1, SFR1, SH3BGRL, SH3D19, SHOX2, SIAH1, SKAP1, SKOR1,
SLAMF9, SLC24A2, SLC30A8, SLC38A3, SLC39A10, SLC39A7, SLC4A8, SLC9B1, SLITRK2, SLITRK6, SMAD7, SMC3, SMIM15, SMR3A, SNX22, SNX30, SOD3, SOWAHD, SOX2, SPAG16, SPATA7, SQSTM1, SRGAP2B, SRPRA, ST18,
STX16, STX16-NPEPL1, SYT10, SZT2, TAF2, TAS2R38, TBC1D17, TBC1D8, TBCB, TBL1X, TBX4, TCF15, TCP11L2, TFAP4, TGIF1, TGM4, THRA, TIAM1, TMEM140, TMEM243, TMEM47, TNIP1, TNK2, TOR1AIP1, TOR1AIP2,
TOX4, TRAPPC13, TRIM8, TSPAN4, TSPYL4, TYMP, UBALD1, UNC5A, UTP25, VAC14-AS1, VAMP5, VCAN, VCPKMT, VEZT, VPS13A-AS1, VPS39, WTAPP1, WWTR1, YME1L1, YPEL5, ZBTB20, ZBTB43, ZC2HC1C, ZDHHC17, ZMAT4,
ZMIZ1-AS1, ZNF277, ZNF366, ZNF385B, ZNF395, ZNF414, ZWILCH
